Organism: Schizosaccharomyces pombe
Source: PomBase single-locus phenotype annotations

Genes whose perturbation gives this phenotype (3):
- clr4 (histone lysine H3-K9 methyltransferase (Suv39) Clr4): clr4-GS253 (amino_acid_mutation, Not assayed or wild type, Chromatin immunoprecipitation experiment) PMID:34524082; clr4-3FA (amino_acid_mutation, Not assayed or wild type, Chromatin immunoprecipitation experiment) PMID:34524082
- erh1 (protein erh1): erh1delta (deletion, Chromatin immunoprecipitation experiment) PMID:26942678
- seb1 (poly(A)site selection protein Seb1): seb1-1 (nucleotide_mutation, Not assayed or wild type, reporter gene assay) PMID:24013500

Further genes annotated to more specific terms (60):
- abo1 (ATPase histone chaperone Abo1)
- ago1 (argonaute)
- arb1 (argonaute inhibitor protein 1)
- arb2 (argonaute binding protein 2)
- caf1 (CCR4-NOT core DEDD family RNase subunit Caf1)
- chp1 (heterochromatin (HP1) family chromodomain protein Chp1)
- cid14 (TRAMP complex poly(A) polymerase subunit Cid14)
- cid16 (poly(A) polymerase Cid16)
- clr1 (SHREC complex intermodule linker subunit Clr1)
- clr3 (class 2 histone deacetylase Clr3)
- cul4 (CLRC complex subunit, cullin 4)
- cut4 (anaphase-promoting complex platform subcomplex scaffold subunit Apc1)
- cut9 (anaphase-promoting complex TPR lobe subcomplex subunit Cut9/Apc6)
- dcr1 (dicer)
- dri1 (RNA-binding protein involved in heterochromatin assembly Dri1)
- dsh1 (protein dsh1)
- epe1 (Jmjc domain-containing protein Epe1)
- ers1 (RNA-silencing factor Ers1)
- hht1 (histone H3 h3.1)
- hht3 (histone H3 h3.3)
- hsp104 (heat shock protein Hsp104)
- hsp90 (Hsp90 chaperone)
- iss1 (fip1-like pre-mRNA polyadenylation factor)
- lem2 (LEM domain nuclear inner membrane protein Heh1/Lem2)
- lid2 (Lid2 complex histone demethylase subunit Lid2)
- lsd1 (histone demethylase SWIRM1)
- lsd2 (histone demethylase SWIRM2)
- mas5 (DNAJ domain-containing protein Mas5)
- mmi1 (YTH family RNA-binding protein Mmi1)
- mot2 (CCR4-Not complex subunit Mot2)
- nuc2 (anaphase-promoting complex TPR lobe subcomplex subunit Apc3)
- nur1 (protein nur1)
- pab2 (poly(A)-binding protein Pab2)
- pds5 (sister chromatid cohesion factor Pds5)
- pir2 (C2H2-type zinc finger domain-containing protein)
- pob3 (histone H2A-H2B chaperone, FACT complex subunit Pob3)
- prp16 (ATP-dependent RNA helicase Prp16)
- raf1 (CLRC ubiquitin ligase complex WD repeat subunit Raf1/Dos1)
- raf2 (CLRC ubiquitin ligase complex subunit Raf2)
- rdp1 (RNA-directed RNA polymerase (RDRC) Rdp1)
- red1 (protein Red1)
- rpb1 (DNA-directed RNA polymerase II subunit Rpb1)
- rpb2 (DNA-directed RNA polymerase II subunit Rpb2)
- rpt4 (proteasome regulatory subunit Rpt4)
- rrp6 (exosome 3'-5' exoribonuclease subunit Rrp6)
- set3 (putative histone H3 lysine methyltransferase Set3)
- sgf73 (SAGA complex deubiquitinating submodule subunit Sgf73)
- shf1 (histone H2B-K119 ubiquitin ligase complex (HULC) subunit Shf1)
- sir2 (histone deacetylase, Sirtuin family, NAD-dependent Sir2)
- SPOM_SPAC4H3.06 (uncharacterized protein)
- spt6 (transcription elongation factor Spt6)
- ssm4 (dynactin microtubule-binding subunit, p150-Glued Ssm4)
- ssu72 (RNA polymerase II CTD phosphatase Ssu72)
- stc1 (CLRC complex-Argonaute linker protein Stc1)
- swd22 (Set1C-histone-H3K4 methyltransferase complex subunit Swd2)
- swi6 (heterochromatin (HP1) family chromodomain protein Swi6)
- tas3 (RITS complex subunit 3)
- tls1 (splicing factor Tls1)
- tor1 (TORC2 serine/threonine protein kinase Tor1)
- tor2 (TORC1 serine/threonine protein kinase Tor2)

Phenotype: decreased histone H3-K9 dimethylation during vegetative growth
A cellular process phenotype observed in the vegetative growth phase of the life cycle in which dimethylation of lysine at position 9 of histone H3 occurs to a lower extent than normal.
Identifier: FYPO:0000876
Synonyms: decreased histone H3 K9 dimethylation during vegetative growth; decreased histone H3K9 dimethylation during vegetative growth; decreased histone H3K9me2 during vegetative growth; decreased histone lysine H3 K9 dimethylation during vegetative growth; reduced histone H3-K9 dimethylation during vegetative growth
Parent terms: is a abnormal histone H3-K9 dimethylation during vegetative growth; is a decreased histone H3-K9 methylation during vegetative growth
Child terms with annotated genes: decreased histone H3-K9 dimethylation at centromere during vegetative growth (43); decreased histone H3-K9 dimethylation at silent mating-type cassette during vegetative growth (19); decreased histone H3-K9 dimethylation at subtelomeric heterochromatin during vegetative growth (16); decreased histone H3-K9 dimethylation at rDNA during vegetative growth (1); decreased histone H3-K9 dimethylation at protein coding gene during vegetative growth (6); decreased histone H3-K9 dimethylation at heterochromatin island during vegetative growth (11)
